GO term: microtubule anchoring at microtubule organizing center
Species: Drosophila melanogaster
Database: Gene Ontology annotations
Description: Any process in which a microtubule is maintained in a specific location in a cell by attachment to a microtubule organizing center.
Identifier: GO:0072393
Synonyms: microtubule anchoring at microtubule organising centre; microtubule anchoring at MTOC
Parent terms: is a microtubule anchoring
Child terms with annotated genes: microtubule anchoring at centrosome (4)
Aspect: biological process
Evidence codes: IBA biological aspect of ancestor

Genes annotated directly (1):
- BicD (Bicaudal D): involved in, IBA

Further genes annotated to more specific terms (4):
ana2, ctp, lds, mud
